Organism: Homo sapiens
Source: miEAA, miRPathDB GO Biological process mature

microRNAs (1):
hsa-miR-9-5p

microRNA set: positive regulation of transcription from RNA polymerase II promoter involved in heart development
